# nucleoside transport

Organism: Rattus norvegicus
Source: Gene Ontology annotations
Aspect: biological process
Evidence codes: IDA direct assay; IEA electronic annotation; IMP mutant phenotype; ISO sequence orthology; ISS sequence or structural similarity

The directed movement of a nucleoside, a nucleobase linked to either beta-D-ribofuranose (ribonucleoside) or 2-deoxy-beta-D-ribofuranose, (a deoxyribonucleotide), into, out of or within a cell, or between cells, by means of some agent such as a transporter or pore.

Genes annotated directly (5):
- Slc29a4 (solute carrier family 29 member 4): involved in, IEA
- Slc29a1 (solute carrier family 29 member 1): acts upstream of or within, ISO | involved in, IDA PMID:9353301; IEA; ISO
- Abcg2 (ATP binding cassette subfamily G member 2): acts upstream of or within, ISO
- Slc29a3 (solute carrier family 29 member 3): involved in, IMP PMID:15289294; ISS; IEA; ISO
- Slc29a2 (solute carrier family 29 member 2): acts upstream of or within, ISO | involved in, IDA PMID:9353301; ISO

Further genes annotated to more specific terms (6):
Slc25a26, Slc28a2, LOC120101644, Slc28a1, LOC120101643, Slc28a3

Identifier: GO:0015858
Parent terms: is a nucleobase-containing compound transport; is a carbohydrate derivative transport
Child terms with annotated genes: pyrimidine nucleoside transport (6); adenosine transport (5); inosine transport (4); nucleoside transmembrane transport (10)
